hsa-miR-3143
Homo sapiens, Harmonizome dataset TargetScan Predicted Nonconserved microRNA Targets

Link: http://www.targetscan.org/cgi-bin/targetscan/vert_70/targetscan.cgi?mirg=hsa-miR-3143
Set type: microRNA
Association: target gene-microRNA associations predicted using nonconserved miRNA seed sequences
Measurement: association by computational motif search

Genes (570):
CATSPERB, ANO6, ARHGEF33, CTHRC1, HSPA1B, CARNMT1, TAT, MND1, SPPL2A, HEBP2, PLSCR5, PPP1R15B, DMC1, NSMCE2, GCK, FOXD4L1, EIF2AK1, MED30, PDHX, PCDH7, CMKLR2, SYN2, SLC35E2B, ATP6V0D2, PRR15,
FOXD4, PDCD2, HACD3, ATP10A, CYCS, GFAP, ONECUT2, PPDPFL, BLOC1S4, HOXC8, TMEM244, SLC35E2A, ADSS2, GYG2, PACRGL, GLIPR1L1, GRPEL1, C12orf56, ZNF28, PLK4, FBXO21, KIF1B, KDM4D, ADAMTS3, GNGT1,
SORCS1, NRG1, ERCC3, ZNF143, RAB5A, GAS2, PIEZO2, TRDN, PAIP2B, TRIM13, TGOLN2, CYB5R4, KLHDC1, C2orf69, RECK, NCAPG2, WLS, INTU, ZNF302, COL14A1, MON1B, KLRD1, ARHGEF10, IDI1, BTAF1,
ECHDC1, INPP1, MARS2, GTPBP8, SMIM17, AP1S3, AMMECR1, TAF1A, LACTB2, KLHL8, LYSMD3, GLT6D1, CIAO1, TMEM181, DEPDC4, GPR82, SDHD, CBR4, DPP10, ANKLE2, C7orf57, ACE2, GFOD2, SRSF5, ERCC6,
ZSCAN23, DOCK1, TRMT9B, AMN1, GFRAL, ARSB, OR51E1, STK17B, MYEF2, LZTFL1, POC5, SLC16A7, ZNF800, TEX12, RNF6, PEX2, SAMSN1, RABGAP1L, DOCK11, EIF1AY, SETD3, NAIP, CCR2, CENPH, CEPT1,
BBS7, ARL14, OSER1, RHOQ, ZBTB43, NDUFB5, HTN3, DNAJB6, SLC44A5, IMMP2L, SPDYE3, CYP20A1, ZMAT3, FCGR2A, ZFAND4, LCTL, CXCL2, NDUFB4, LMBR1, ZSCAN25, CAT, IL2, SPTBN1, DNAJC15, RBL1,
FLJ44635, HNRNPF, UTP3, FOXD4L3, MKLN1, DAPK1, SERINC5, BEST4, RBM41, FOXD4L6, BLTP3B, NEDD1, SCAPER, NETO1, ENAM, SDHB, PACC1, NCKAP1, CENPBD1P, SV2A, ZNF737, FANCL, IL17RD, SPDYE1, EPPIN-WFDC6,
PWWP3B, IBTK, RAB6C, CCT6A, FASTKD3, OCLM, DHX36, RAB6D, ABRA, AGMO, COX7A2L, B3GNT2, PGRMC2, PLN, TSPYL1, RIOX2, GRIA4, PPM1A, WDR75, ZNF117, GLRA3, PRSS22, ITPR2, SRR, PRICKLE2,
ZNF382, MYL12B, NUDT12, FBXO36, CDCA3, DMXL2, ABCB11, TP63, UCKL1, B2M, HACE1, SORD, HDAC8, CDC40, TMEM243, CLEC4E, SLC35H1, MUC15, EPYC, STEAP4, DIPK2A, PRR23B, LLGL2, PRNP, OSGEPL1,
ARG2, SAMM50, DERA, LOC100507462, NOX4, FAM221A, RAD51B, RPGR, SUDS3, CDIN1, POU2AF2, IL5, CTNND2, PRPF38B, ZNF345, NPVF, RADX, REG3G, PGGT1B, SYCP1, SKA3, PLEKHM1, CCDC85A, EPS8, ZNF274,
CER1, TYW3, ZNF439, TRPM6, LOC728392, PCMTD1, FOXG1, ZNF577, IQGAP2, SCG2, CEP76, OSBPL2, ARHGAP18, CARD8, HGF, TMPO, CSAD, PRSS57, ILF2, MAP4K5, CENPU, RPS24, HBS1L, ACADSB, TNFSF11,
NECAB1, NKAIN3, ZNF267, RNF217, EIF2S3, EML6, TYRP1, KDELR3, PNISR, RIDA, ETFRF1, MITF, IMMT, ST6GALNAC3, GBP1, MTERF1, ANKRD26, OR9Q1, CCNB3, TRIM49D2, LURAP1L, SELENOT, PNMA2, ACVR2A, AQP4,
SASS6, NOXRED1, DHRS9, LOC200726, TMEM167A, ITK, STAM, PEX7, MUC13, PAWR, GPATCH11, ZFP62, ZNF136, CCDC121, WDFY1, PRKACB, BMP2K, ACAD10, DPY19L3, PUM2, ABCD2, ZNF260, FAM153B, SCP2, DOK6,
SLC37A3, TRIM48, CYRIA, ADH7, PLAGL1, RAB9A, MSL3, ZNF326, POT1, DSCC1, ANGPT2, ARID2, LTN1, FSAF1, SLC30A6, ABCC4, ACVR1C, IRAK3, ITLN1, CASP7, GCG, GBP7, SPTLC1, TMEM215, EMCN,
OBI1, SOST, ADGRL4, FNDC3A, MED10, NEDD9, GFM1, ADAM12, CNTD1, INSIG2, LOC100130705, LRRC8C, HOXC13, AKAIN1, ZNF197, CNP, ZER1, CREBL2, ENPP2, RNF11, OPN5, FOSL2, DOP1B, CTBS, PRSS16,
PATZ1, CREBZF, MAP9, HECA, ZIC3, ANO5, SCARA5, BID, UBXN8, CD1B, CDH23, KBTBD6, BRIP1, SUSD5, COX18, ASPH, UFSP2, SLC22A2, EXOC1, HDHD2, ASCC3, CDH12, MMP8, U2SURP, RAPGEF4,
CLPX, C8orf48, TM2D2, ABCB5, ABCA10, ZBTB35, MAP3K20, TWF1, AHNAK, THUMPD1, ZNF177, PRDM1, MROH8, AGFG1, ZNF140, KLHDC10, ZNF286B, ZNF286A, NDFIP2, ZNF257, ZNF254, CCDC102B, RGS18, CDC20B, OR2L13,
KLHL26, CD109, SNX18, MICU3, F2RL2, ELMOD2, ZNF563, HNRNPH3, CCDC112, OSBPL8, TKTL1, EPB41L5, NOD2, PTGER2, CYB561D1, ZNF195, RIPK4, MCM3AP, TSPYL5, SNCAIP, ZNF559-ZNF177, APLN, GFOD1, ZBTB8A, CEBPG,
CEP15, ZFY, WDR76, PLGLB1, PWWP2A, BPTF, GABPB1, RCSD1, NFXL1, PLGLB2, KDM1B, SLC13A3, USP38, ZFP37, WDR3, GCFC2, DLX5, IL17F, LYPLAL1, THBS1, ZNF696, LRP6, ACYP1, ITGAV, WNT3A,
RSRC1, ZNF548, TMEM65, DMAC1, GPR155, LDAH, CC2D2B, ARL4A, RBMS1, TMOD3, CT55, C19orf12, SLC60A1, KCNV1, BAD, TMEM50A, RBL2, ZNF750, GPX8, BEND2, KLHL5, RBMY1J, TNNI1, RBMY1F, RBMY1B,
DIO1, TTC3, PCDHB14, PCDHB15, TOP2A, RBMY1A1, RBMY1E, BACH1, TLX2, RBMY1D, ZNF711, FBLN1, WRNIP1, PLSCR4, CTTNBP2, C12orf76, CSDE1, DNAH5, MTMR6, DLG5, ACSM2B, CSTF2T, JUN, SCN3A, ZNF365,
FBXO5, ZNF180, SPDL1, HEY1, ISOC1, RBMXL1, ZFP42, AGR2, UBA2, DEK, PDRG1, ENPEP, GCNT2, PSMC2, KCNJ2, PAX9, LRPPRC, KLHL15, PPM1B, SEC63, CNRIP1, ADD3, GSAP, KANSL2, IFIT1,
ZNF639, KIF14, ZNF483, KGD4, TMED6, ERI2, TMEM202, ARHGEF26, CNKSR2, MRPL13, HPGD, USP53, ZWILCH, DYNC2H1, SEC24B, LONRF2, RPAP3, RBM8A, PPHLN1, CRYBG1
